Organism: Dictyostelium discoideum
Source: Gene Ontology annotations
Aspect: molecular function
Evidence codes: ISS sequence or structural similarity

Genes annotated directly (1):
- impa1 (inositol monophosphatase): enables, ISS

GO term: lithium ion binding
Binding to a lithium ion (Li+).
Identifier: GO:0031403
Synonyms: Li+ ion binding
Parent terms: is a alkali metal ion binding
